Organism: Homo sapiens
Source: singleCellBase
Tissue: Liver

Markers, PMID 29315726 (1):
- PTPRC (protein tyrosine phosphatase receptor type C)

Cell type: Leukocytes, Liver
Papers: Single-cell analysis reveals cancer stem cell heterogeneity in hepatocellular carcinoma
